Organism: Arabidopsis thaliana
Source: Gene Ontology annotations
Aspect: molecular function
Evidence codes: EXP inferred from experiment; IBA biological aspect of ancestor; IDA direct assay; IEA electronic annotation; IMP mutant phenotype; ISS sequence or structural similarity; NAS non-traceable author statement; TAS traceable author statement

Genes annotated directly (22):
- GSTU14: enables, IDA PMID:19174456; IEA; IBA
- GSTF8: enables, IDA PMID:18334669; IEA; IBA; ISS PMID:9011080
- GSTL1: enables, IDA PMID:20841361; IEA; IBA
- GSTU19: enables, IEA; IBA; ISS PMID:12207667
- DHAR3 (dehydroascorbate reductase 1): enables, EXP PMID:12077129; IEA
- GSTU26: enables, IDA PMID:16538523; IEA; IBA
- GSTU25: enables, IDA PMID:24733884; IEA; IBA
- DHAR2 (dehydroascorbate reductase 2): enables, EXP PMID:12077129; IEA
- GSTL3: enables, IDA PMID:20841361; IEA; IBA
- DHAR1 (dehydroascorbate reductase): enables, EXP PMID:12077129; IEA
- GSTU20: enables, IMP PMID:17220357; IDA PMID:28223489; IEA; IBA
- GSTU5: enables, IDA PMID:8624414; IEA; IBA
- GSTF2: enables, IDA PMID:8290582; IEA; IBA
- GSTU12: enables, IDA PMID:19174456; IEA; IBA
- GSTU7: enables, TAS PMID:16307367; IEA; IBA
- GSTF10: enables, EXP PMID:12090627; IEA; IBA
- GSTL2: enables, IDA PMID:20841361; IEA; IBA
- GSTU27: enables, IDA PMID:19174456; IEA; IBA
- GSTF9: enables, EXP PMID:12090627; IDA PMID:16538523; IEA; IBA
- ERD9: enables, IDA PMID:20935176; IEA; IBA
- AT1G65820: enables, IBA
- GSTU24: enables, IDA PMID:24733884; IEA; IBA

Genes annotated directly: enables, IEA; ISS; IBA (4):
GSTF12, GSTF11, GSTF14, GSTF7

Genes annotated directly: enables, IEA; IBA (24):
- ATGSTF13
- GSTF3
- GSTF4
- GSTF5
- GSTF6
- GSTU1
- GSTU10
- GSTU11
- GSTU13
- GSTU15
- GSTU16
- GSTU18
- GSTU2
- GSTU21
- GSTU22
- GSTU23
- GSTU28
- GSTU3
- GSTU4
- GSTU6
- GSTU8
- GSTU9
- GSTZ1
- GSTZ2

Genes annotated directly: enables, IEA (12):
- AT1G09640 (Translation elongation factor EF1B, gamma chain)
- AT1G19550
- AT1G57720 (Translation elongation factor EF1B, gamma chain)
- AT1G77290
- AT4G19880
- AT5G36270 (miscRNA)
- AT5G44000
- AT5G44990
- AT5G45020
- GSTT1
- GSTT2
- GSTT3

Complexes and other annotated entities (1):
- Camalexin biosynthetic metabolon complex: enables, NAS PMID:31511315

GO term: glutathione transferase activity
Catalysis of the reaction: RX + glutathione = an S-substituted glutathione + a halide anion + H+.
Identifier: GO:0004364
Synonyms: glutathione conjugation reaction
Parent terms: is a transferase activity, transferring alkyl or aryl (other than methyl) groups
